damaged DNA binding
Xenopus tropicalis, Gene Ontology annotations

Binding to damaged DNA.

Identifier: GO:0003684
Parent terms: is a DNA binding
Child terms with annotated genes: oxidized DNA binding (1); DNA-(abasic site) binding (1); single-strand break-containing DNA binding (1)
Aspect: molecular function
Evidence codes: IBA biological aspect of ancestor; IEA electronic annotation; ISS sequence or structural similarity

Genes annotated directly (5):
- ddb2 (damage-specific DNA binding protein 2): enables, IEA | contributes to, IBA
- ercc1 (excision repair cross-complementation group 1): enables, IEA; IBA
- rpa1 (replication protein A1): enables, ISS
- rpa2 (replication protein A2): enables, ISS
- xpa (xeroderma pigmentosum, complementation group A): enables, IEA; IBA

Genes annotated directly: enables, IEA (13):
- neil2 (nei-like DNA glycosylase 2)
- neil3 (nei-like DNA glycosylase 3)
- ogg1 (8-oxoguanine DNA glycosylase)
- polh (polymerase (DNA directed), eta)
- poli (polymerase (DNA directed) iota)
- polk (polymerase (DNA directed) kappa)
- rad23b (RAD23 homolog B, nucleotide excision repair protein)
- rev1 (REV1, DNA directed polymerase)
- xndc1n (XRCC1 N-terminal domain containing 1, N-terminal like)
- xpc (xeroderma pigmentosum, complementation group C)
- xrcc1 (X-ray repair complementing defective repair in Chinese hamster cells 1)
- xrcc5 (X-ray repair complementing defective repair in Chinese hamster cells 5)
- xrcc6 (X-ray repair complementing defective repair in Chinese hamster cells 6)

Genes annotated directly: enables, IBA (12):
cry-dash, dclre1a, dclre1c, ercc2, ercc4, LOC100495796, nbn, proser1, rbbp8, rpa3, smc6, smc6.2

Further genes annotated to more specific terms (3):
- aptx (aprataxin)
- hmces (5-hydroxymethylcytosine binding, ES cell specific)
- mutyh (mutY DNA glycosylase)
